Disease: Obesity-Associated Insulin Resistance
Species: Homo sapiens
Database: DisGeNET, all sources
UMLS: C4331921
Class: Disease or Syndrome

Score below 0.1, mostly text-mined (36):
PPARG LEP RETN IRS1 TNF ADIPOQ AGER BDNF MTOR GRN IFNG IGF2R IL1B IL6 IL18 ITGAX KCNMA1 LECT2 NFE2L2 NOS3 SERPINF1 MOK SPP1 TGFB1 TLR4
XDH MAGED1 CXCL14 ARID4B PID1 APMAP MIR143 MIR150 MIR21 MIR26B MIR29A
